Organism: Homo sapiens
Source: Harmonizome dataset CCLE Cell Line Gene Expression Profiles
Set type: cell line
Association: gene-cell line associations by differential expression of gene across cell lines
Measurement: gene expression by microarray

High expression (392):
ROM1, SLC4A3, LRP2BP, ABCB8, COL6A3, SH3BP2, NPLOC4, NDP, TBC1D20, ARF5, NACC2, PLPPR2, GAPVD1, SH2D6, OGFR, FASTK, CHST1, SLC38A12, SCRN2, GNA11, SAP30, DOLPP1, PHYHIP, TIMP4, MXD3,
NACAD, SNAI1, PIAS4, CBR1, YKT6, TSNAXIP1, PRKACA, MRGBP, PSMA7, KCTD17, GTPBP6, SCAND1, TRAPPC5, PIGQ, UCK1, FN3KRP, RETREG2, ZNF414, NEUROG1, COL21A1, C1QB, SRRM3, LPA, ACTRT2, CYB5D2,
RPRM, SLC25A25, CTDNEP1, GABRB1, SSNA1, MED22, UROC1, CDH4, REX1BD, FABP7, CFAP410, GPSM1, MICOS13, NSFL1C, PRR16, CDK20, INTS1, S100A3, ST6GALNAC6, MRPS6, PDZRN3, AP3D1, FBXO36, GNB2, CCKAR,
PSMB6, TMUB1, WDR13, CHLSN, STX10, CHST3, ACTL9, TMEM101, PSMD1, LCNL1, ALX4, ZNRF4, ISY1, BAZ1B, APC2, LZTS1, LINC02878, PSPN, JMJD6, URM1, PRMT2, MAP7D1, ALKBH4, SMIM7, USP22,
B9D1, CHMP6, TMUB2, CASP16P, PCDH20, CEP131, SEM1, SHH, ANKRD11, ADAMTS16, MBD3, ZP1, CBLN2, ZNF366, UBOX5, MTLN, ABCF3, ARRDC1-AS1, UBE2O, PGLYRP1, PLXND1, DNAJB8, CEND1, PGM2L1, LMNB2,
ADAMTS13, MAGED1, XYLT2, NXNL1, PI15, AMZ2, GET1, NFIX, FAM20C, KATNAL1, CD81, RSAD1, TLK2, UBFD1, EPN2, IQSEC2, ALKBH5, C10orf67, BRD3OS, GPS1, IGLV9-49, ARL16, TPGS1, KIF3B, DYNLL2,
ZNF469, UBTD1, CDC25B, KIAA2013, COL5A2, MRPL27, IFITM10, SSX2IP, DCLK2, CALCRL, PTGFR, WNT3, OMP, ZNHIT1, PANK2, PCNT, NSF, VPS37D, IDH3B, THOP1, PRADC1, DGCR5, ENDOV, CHCHD2, LAMTOR4,
THRA, WDR45B, TBATA, CDK5, DNAJB2, TMED1, B4GALNT1, LRRC45, CHRDL2, PRR35, CNPY4, USP40, PSMB7, DYNLRB1, GPX4, GNRH2, CCDC134, WDFY2, SPRN, ZNF76, NLGN2, TMEM248, CHRNA4, LLGL1, ORMDL1,
MAN1B1, SUGP2, MGAT5B, POLR2J, USP16, LOC100130987, KHDRBS3, PSKH2, MAFG-AS1, IRGC, CFAP100, SPATC1, SLC6A7, TCEA2, UNC5C, GNA12, GSC, POPDC1, MTG2, CAMKK1, MEIS3, SNF8, AANAT, NDUFA8, IGLV3-1,
ANKRD24, C19orf12, SLC61A1, ZDHHC4, MIRLET7BHG, NCS1, CCM2, BARHL1, C20orf144, PLPP1, ITIH1, CPNE1, IER5L, CDK9, SEPTIN7, GPT, KLK14, PELI3, BRK1, CAPZA2, MFF, NKPD1, SNX17, ABCA13, CHST14,
PHLDB1, MAP1LC3A, BAIAP2, LMAN2, SLC22A8, ARL2BP, FZR1, ZFP91, RAD23B, UQCR10, SLC25A11, SOX9, COX8A, LOC100130950, TRIM56, GOSR2, MRPL28, DDX3Y, PEDS1, IFT54, ZBTB20-AS1, FUT2BP, MAP3K3, PIK3R1, CCDC22,
COLGALT1, COPS7B, ZNF462, DNAAF8, NCOA5, ACTL7B, FADS2, PRPF6, GPR107, ZRANB2-AS1, EVI5L, PPP1R3F, RNF216, ATP6V1F, SCPEP1, EVX1, SAMTOR, ARFRP1, METRN, CAPS, UAP1L1, PCDH18, ANKIB1, PLCB3, COL7A1,
APPBP2, TTTY15, CSNK1G2, MAFG, CRK, BAD, SEC61B, PTPN1, DOCK10, LGI3, STK17A, CX3CL1, MAPK7, ZNF69, MIR9-2HG, GOLGA2, TSSC4, CRMA, KPNB1, USP12, PLEKHM1, CTRB2, MIR1-1HG, ZNF500, GRIN1,
WBP2, SCRG1, BAHCC1, SGTA, NMUR1, TREM2, CST9, NOS2, NKX2-8, FHOD1, ILKAP, MRPS7, FER1L4, PRR11, CASKIN2, TUB, AP5Z1, KCNK7, MORN1, LIMK1, PIGS, APMAP, LMLN, PXMP4, TACO1,
STK25, TPI1, TAGLN2, ZNF587, BAALC-AS2, CAPN11, EHBP1, PDGFRB, AQP7, ITPRID2, FBXW5, FAM174C, DZIP1L, CALHM2, SLC9A5, MAP1A, HGF, EDF1, TMED8, GOLIM4, ADAD2, POP4, BABAM1, PPP1R7, GTF2F1,
NTMT1, BLVRA, FITM2, ANKRD19P, KBTBD6, CUEDC1, MRPS11, PCYT1B, FOXD2, GRM4, PCDHGC3, TSSK6, LOC730098, STARD3NL, SDHAF2, HUWE1, DYNLT3

Low expression (509):
EMCN, CCDC178, KRTAP9-4, GRM7, LIN28A, RMND5A, OR4D1, LOC100506207, SLC18A1, FEV, LOC647323, FGF10, ARMC2, AZGP1, RCCD1, C1RL-AS1, LOC728084, GYPB, ELF4, CFAP57, LOC400620, PPP1R36, CD46, ERVW-1, SLC30A8,
HRH4, PDE1B, C17orf67, DHRS4-AS1, SHISA6, LOC100506122, MS4A12, SGPP2, AGXT2, ZNF146, LINC00488, ZNF587B, TIPARP-AS1, STAG3, HORMAD1, CTNNA3, LINC02901, KLB, CA6, OR2J3, BPIFB4, LOC100130264, GUCA1C, BTLA, CDKN2C,
B3GALNT2, ANKRD31, DMC1, PTGER2, ADAM21, POGK, MTPAP, CYSLTR2, FAF1, PCDH15, MROH2B, RDH12, C20orf202, TAF1L, REM2, MCM9, ZSCAN20, GPATCH2L, THUMPD2, PPP4R3C, CYP2C9, MEIOC, DBIL5P2, LRRC37A5P, MKNK1,
MAK, IL22RA2, VRK2, BRS3, IGFL2, G6PC1, CD8A, PRICKLE3, TAS2R40, SI, EYS, RPP38, MS4A6A, GALP, LOC145845, DICER1, FLJ32790, IL2RA, SRGAP3-AS2, C11orf42, CECR3, B3GALT1, OSTCP1, C9orf57, ENPEP,
RPS27A, BPIFA4P, MS4A4A, NAA30, SPHKAP, CC2D2B, PGLYRP4, ATG9B, RNF207, TIMM9, ZDHHC11, ADAM5, CCDC177, SYT6, GPR19, NKAIN3, CASQ1, AOC2, LOC100507194, TCEANC2, TEX15, KLHL28, TTTY12, FYCO1, SIGLEC6,
LOC339568, C6, LRRC32, RAB3IP, MAB21L2, WSCD2, KCNQ3, CRISP2, RIOX1, LMNTD1, ZFYVE21, RPL31, TAS2R38, DLG2, SNHG8, TMEM216, CEACAM8, HPCAL4, TAS2R16, GPR101, SLC17A1, OTX1, PLN, HAL, CREB3L4,
LOC388882, LYZ, GIMAP4, VIPAS39, PRMT5, LHFPL3, IGLV3-25, MNX1, ADCYAP1R1, GNAO1, PAK3, TAFA2, LOC339874, HESX1, TAS2R50, ZNF296, RPL14, TRPV1, TDRD10, PRXL2A, PLCL1, ARIH2OS, CYP26A1, IDI2-AS1, ADIPOQ,
C14orf93, SPZ1, MASTL, REXO6P, FCF1, ACTMAP, NYNRIN, PSEN1, GPX2, LRRC39, CXCL13, SPON1, FAM43A, GNA14, TRMT61B, RALGAPA1, CFAP53, RAB3IL1, CCNB1IP1, ADH1B, PPCS, CSPG5, TSPAN18, KLLN, LINC00612,
DCLRE1C, OSBPL9, LOC100268168, ADAMTS9-AS2, LOC151760, LOC729506, SULT1B1, ALDH3A1, VSIG1, HOXC12, IZUMO2, ISG20L2, COLGALT2, C1D, ALG1, CNBD1, CPA3, GMFB, TSSK4, MORC2-AS1, MTHFD1, ZNF876P, ELOA2, ZIC3, COL10A1,
ADGRF5, IFNL1, FGFBP3, NEUROD6, CD4, UVRAG-DT, ABRA, NPM1, GAPDHS, RNF41, LOC100507140, LGR5, ADIPOR1, ATE1, RASGEF1A, SNHG10, KCNA2, MIR646HG, ZNF233, TSBP1, EIF1B, ZEB1-AS1, CYYR1, SNX6, PWRN2,
FIG4, CD93, LATS1, NCOA2, LRIT1, OR2M4, OR1D2, METTL25, PPM1A, PTER, RAB11FIP1, CEP68, EIF3M, REG1CP, SYT2, VN1R2, TCL1B, LOC692247, ASB14, KRT4, IRF3, TDRG1, ZNF541, LOC440981, RPS11,
FAM124B, HSD17B8, EHHADH, LGI1, N4BP2, SHKBP1, SALL3, YME1L1, ST18, TXNDC2, CD84, PRMT3, S100A7A, PARS2, NECAB2, GABRA3, KRTAP1-3, LY9, IRF2BP1, TSPOAP1, ZBBX, LOC100507389, PMF1, FGF12, HAND1,
BLOC1S1, SLC24A2, KCNH8, CIDEB, PRR32, SERP1, NTRK3, SP1, TAS2R4, FAT2, GRIA2, PRORP, MXD1, KRT33B, FPR3, CYP4Z2P, PRB4, GPR84, TEX26, TAAR1, LOC389906, LRRC57, OTULINL, PLEK, WDR43,
CYBA, CMTM2, ARNT, PITPNC1, ZNF274, SMTNL2, GUCY1A1, ZNF140, H2AC15, LOC100505776, ZNF143, TEK, MYH2, BLTP3A, KRTAP4-1, MIA2, FAM182B, SERPINA9, RAPSN, LRRC18, LOC100506379, LMX1A, TFAP4, MAGOH, C1orf220,
STAT4, BTBD16, TRIM78P, RAD21-AS1, NEUROD1, ASXL2, KRABD1-AS1, FBXL14, DRP2, IRAG1, OR10A5, DCDC1, TMEM260, PRKAB1, JDP2, ZNF552, RPRD2, NEMF, SLC5A7, AXDND1, RNF39, UBIAD1, LRRC8B, LOC1720, KANSL2,
TNFRSF11A, C11orf16, GPR171, PAK1IP1, NOSTRIN, NIPAL2, LOC100505918, SYCP2, BTBD8, WDR75, SAMD4B, RNF180, PIWIL4, AXIN1, PLS1, NUMB, UCK2, IGKV1D-8, GAS2, PATE1, ZBED3, GPR15LG, LOC286370, PDE12, TM4SF4,
ALG12, ITM2A, REDIC1, SLC12A6, OR8G2P, OR10J1, REPS1, PPIL1, PLPPR5, CSF2RB, BPIFA1, BPNT1, KLRB1, CCR8, LINC01465, NOA1, PLCG2, LRRC8E, LY6G5B, C15orf32, VPS33A, LOC145837, POLR1B, PABPC3, UTP25,
ZNF592, LOC401442, CNFN, MCL1, NSUN4, PPP1R21, PPP1R15B, FGD6, DENND1C, SERBP1, ADGRF3, GYPA, SLAMF6, HSH2D, GPR143, TRMT5, ACVR1C, PNP, SMIM2-AS1, AGO2, NOP14-AS1, MARCHF7, MLLT10, MMP12, LOC285889,
MLLT6, KRABD5, NOXRED1, GUF1, RPL5, PNPLA1, EID3, LOC283887, PROK2, LINC00486, TIMCC, CD300LB, MISO1, AQP4-AS1, MTTP, ARL5A, DARS2, HNF1B, PIP, IL36RN, NOP58, GCFC2, TAS2R1, PGM2, LEKR1,
C1orf56, TMEM176A, KCNJ10, TMEM267, WARS2, TMEM182, PRKG2, PRCD, TM7SF2, TPH2, FAM222B, RNF149, PLEK2, SEC14L5, SPATA6L, ADAM29, RPL4, ZSCAN12, SACM1L, C1orf198, GREP1, CXCL10, SLC35D4, LOC113230, ZMYM6,
GATAD2B, SMC6, QNG1, C4orf17, PPP4R3B, VPS52, THTPA, POLR3B, RTN4RL2

Gene list: LN340
Human glioblastoma cell line. (BRENDA Tissue and Enzyme Source Ontology, BTO_0004458)
